Cytochrome p450 - cyp4 clan (CYP450-CYP4)
Drosophila melanogaster, FlyBase gene groups

Identifier: FBgg0001696
Parent terms: subgroup of Cytochrome p450 (CYP450)

Members (32):
Cyp4d1 Cyp4d2 Cyp311a1 Cyp4ac3 Cyp4d20 Cyp4aa1 Cyp4e1 Cyp4p3 Cyp4p1 Cyp313a5 Cyp313b1 Cyp313a1 Cyp316a1 Cyp4d21 Cyp4d14 Cyp4e3 Cyp4ae1 Cyp4e2 Cyp4ad1 Cyp313a2 Cyp4d8 Cyp4g15 Cyp4c3 Cyp313a3 Cyp4s3
Cyp4g1 Cyp318a1 Cyp4ac1 Cyp313a4 Cyp4p2 Cyp312a1 Cyp4ac2
